Transcription factor: OLIG3 (oligodendrocyte transcription factor 3)
Species: Homo sapiens
Database: DoRothEA, low-confidence levels D and E
Confidence scale: A (highest, curated) to E (lowest, predicted from motifs or co-expression)

Confidence E, positive mode of regulation (343):
AACS, AASDHPPT, ABCA1, ABCA5, ABI1, ACACA, ACAD11, ACSM1, ADAM32, ADGRB3, ADGRL3, AKR1C3, AKR1D1, ALAS2, ALDH1A2, ALS2CL, ANKAR, ANKHD1, ANKRD17, AP3D1, APOL5, APRG1, ARHGAP42, ARID4B, ARSB,
ASCL4, ATF7IP, ATP1A1, ATP6V1B2, ATXN3L, AXIN2, BABAM2, BEND7, BFAR, BNIP3L, BOC, BRWD1, BTNL8, C12orf56, C18orf54, C19orf47, C1orf52, C22orf39, C5orf47, C7orf33, CAST, CC2D1B, CCDC112, CCDC140, CCDC150,
CCDC187, CCDC91, CD3G, CD6, CD84, CDC14A, CDC42BPA, CDH2, CDYL, CERKL, CFAP69, CFAP70, CHMP3, CHRNB4, CLK4, CLLU1, CMTM7, CNBD2, COL21A1, COL6A5, COQ5, CR2, CRACD, CRAT, CSMD3,
CSRNP3, CUL1, CUL4B, CXorf51B, CYB561A3, CYP2D6, CYP2D7, DAB1, DAD1, DDI2, DDX4, DEFB107B, DGAT2L6, DHX37, DHX38, DMD, DSG1, DYM, EFCAB6, EIF4ENIF1, EIF4G3, ELF4, ELMO2, EMB, EPB41,
EPHX4, ERGIC1, ERI3, FAM149A, FAM162A, FAM163B, FAM193B, FAM227B, FAM229B, FAP, FASTKD2, FBF1, FBXO4, FHL5, FMN2, FREM1, FREY1, FRG2C, FRMPD2, FTHL17, FYN, GASK1B, GJB6, GNG2, GOLGB1,
GPR19, GRAMD2A, GRB14, GZMK, HADHB, HAS1, HELZ, HGD, HIRA, HNF4G, HOXA9, ICA1L, IDE, IFI6, IFT57, IGSF21, IKZF4, IL17F, IL18RAP, INIP, IQGAP2, JAKMIP3, KATNBL1, KDM4E, KDM7A,
KIAA0319, KIFC1, KLHL2, KRT28, LAIR1, LCP1, LGALS9, LGALS9B, LGALS9C, LPCAT3, LPO, LRCH3, LRRC17, LRRC74A, MANSC1, MAP2, MAPT, MARCHF11, MBNL1, MBNL2, MCMDC2, MCTS1, MDH1B, MED15, MEI1,
MELK, MFF, MFN1, MIEF1, MIX23, MPDZ, MRAS, MRLN, MROH9, MRPL19, MTUS1, MYH15, MYO18B, NAV2, NCOA4, NDST1, NDUFS1, NEBL, NEUROD1, NFATC2IP, NFRKB, NLRC4, NLRC5, NLRP4, NREP,
NRXN3, NSUN6, NUP50, NUP93, OR10H4, OR4S1, OR56A5, OR5J2, OR5V1, OR7A10, OR8H1, ORC3, OTC, OVCH2, PACRG, PACS1, PALMD, PAQR7, PARP14, PCDHGC3, PCGF5, PCLO, PCNX4, PCSK2, PDE4C,
PDPN, PFKFB1, PIEZO2, PKP2, PLA1A, PLEKHB2, PLS3, POLN, POMP, PPARGC1B, PPT1, PRL, PRR23D1, PRRT3, PSME4, PTPRJ, RAB41, RABGGTB, RADX, RALGPS1, RANGAP1, RAPGEF4, RBBP5, RFX7, RGS21,
RIN1, RNF220, ROBO2, RPTN, RRN3, RXRG, SAMSN1, SCAPER, SCN11A, SERPINA1, SERPINB11, SH3KBP1, SHC4, SHISA5, SHROOM2, SIGLECL1, SIK3, SIKE1, SIPA1, SLAIN1, SLC24A5, SLC25A30, SLC26A7, SLC36A1, SLC45A4,
SLC4A8, SLC6A13, SOWAHA, SPINT3, SPTY2D1, ST7, STAM, STAR, STK31, STX6, SUMF2, SUN3, SYNE2, SYTL4, TADA2A, TAF7L, TAL2, TBX15, TCEANC, TCF12, THPO, TIAL1, TIMMDC1, TJP2, TLK1,
TLR3, TMEM260, TMEM266, TMEM45A, TMPRSS2, TNN, TOP2B, TOX2, TP53I11, TRAPPC6B, TRIM2, TRIM51, TRMT1L, TRPC3, TSBP1, TSHZ2, TTC21B, UBA5, UBAC2, UGT1A5, UPF2, USP34, USP40, UTP15, VRK2,
VSNL1, WDPCP, WFDC10B, WNT4, YLPM1, ZBTB20, ZDHHC7, ZFP36L1, ZKSCAN7, ZNF106, ZNF189, ZNF227, ZNF260, ZNF280C, ZNF547, ZNF678, ZNF827, ZYG11B
